Organism: Rattus norvegicus
Source: Gene Ontology annotations
Aspect: biological process
Evidence codes: IEA electronic annotation; ISO sequence orthology; ISS sequence or structural similarity

Genes annotated directly (6):
- Scrt1 (scratch family transcriptional repressor 1): acts upstream of or within, ISO | involved in, IEA
- Ctnna2 (catenin alpha 2): involved in, ISO
- Gpr161 (G protein-coupled receptor 161): involved in, ISO
- Nsmf: involved in, IEA
- Scrt2 (scratch family transcriptional repressor 2): acts upstream of or within, ISO | involved in, IEA
- Rnf7 (ring finger protein 7): involved in, ISO

Genes annotated directly: involved in, ISS; ISO (5):
Camk2a, Camk2b, Cul5, Igsf10, Phactr1

Genes annotated directly: involved in, IEA; ISO (5):
Kif26a, Ntng1, Ntng2, Plxnb2, Vrk1

Genes annotated directly: acts upstream of or within, ISO (11):
Adam17, Cdh1, Flrt2, Kif20b, Lrig2, Nkx6-1, Shtn1, Sox14, Ulk4, Unc5d, Zswim6

Further genes annotated to more specific terms (32):
Adgrg1, Arhgap32, Arhgef2, Col3a1, Dab2ip, Erbb4, Fbxo31, Flna, Gnrh1, Gpr173, Gsk3b, Il1r1, Mapk8, Mapk8ip3, Mdk, Nexmif, Nipbl, Nrg1, Nrg3, Pax6, Plaa, Ptprz1, Rapgef2, Reln, Sema3a,
Sema6a, Srgap2, Stat3, Tbc1d24, Tnn, Wdr62, Zfp609

GO term: regulation of neuron migration
Any process that modulates the frequency, rate or extent of neuron migration.
Identifier: GO:2001222
Synonyms: regulation of neuron chemotaxis; regulation of neuronal migration
Parent terms: is a regulation of cell migration
Regulates: regulates neuron migration
Child terms with annotated genes: regulation of motor neuron migration (1); negative regulation of neuron migration (12); positive regulation of neuron migration (23)
